GO term: germline cell cycle switching, mitotic to meiotic cell cycle
Species: Sus scrofa
Database: Gene Ontology annotations
Description: The process in which a germline cell switches cell cycle mode from mitotic to meiotic division.
Identifier: GO:0051729
Synonyms: germline conversion to meiotic cell cycle; germline entry into meiotic cell cycle; germline initiation of meiotic cell cycle
Parent terms: is a cell cycle switching, mitotic to meiotic cell cycle
Aspect: biological process
Evidence codes: IEA electronic annotation

Genes annotated directly (1):
- MEIOC (meiosis specific with coiled-coil domain): involved in, IEA
